Therapeutic Target Database, clinical trial target

Drugs by highest clinical status
Clinical trial: dequalinium (blocker (channel blocker))
Terminated: zoxazolamine (activator)
Investigative: CyPPA (activator); UCL1684 (blocker (channel blocker)); DC-EBIO (activator); UCL1848 (blocker (channel blocker)); apamin (blocker (channel blocker)); EBIO (activator); [14C]TEA (blocker (channel blocker))

Function: Forms a voltage-independent potassium channel activated by intracellular calcium. Activation is followed by membrane hyperpolarization. Thought to regulate neuronal excitability by contributing to the slow component of synaptic afterhyperpolarization. The channel is blocked by apamin.
Class: Voltage-gated ion channel
Synonyms: Small conductance calcium-activated potassium channel protein 2; SKCa2; SKCa 2; SK2; KCa2.2
Gene: KCNN2
Target: Calcium-activated potassium channel KCa2.2 (KCNN2)
